Organism: Homo sapiens
Source: ChEA3 tissue library, cervix
Content: genes co-expressed with the factor in samples of this tissue

Co-expressed genes (300):
DPYSL4, JAM3, HSD17B14, SERP2, BNC2, GSTA4, PURG, MAGED4B, MEX3A, GJA1, ZNF711, MAGED4, ADAM23, ZNF502, CRACD, APBB1, CLIP3, SHISA4, VAT1, COL11A1, NR2F1, FGF20, ELFN1, GSC, ALDH1A1,
AXIN2, DIXDC1, KANK2, TMEFF1, TIMP2, CH17-472G23.1, GPSM1, SMARCA1, VPS37D, TMEM150C, ASAP3, MEX3B, CRYM, ATP8B2, RP11-404K5.2, TEAD2, UCHL1, SAMD14, ID4, ZNF853, SH3PXD2B, OR13E1P, LRCH2, CYP39A1, TECTA,
FAM131B, MAP1A, NPTX2, BEND6, MTCL3, FYCO1, PROS1, HOXD13, PCDHB5, RP11-974F13.1, CNRIP1, PBXIP1, SOBP, PARVA, GAB2, BCL2L10, TMOD1, RANBP10, PLPP4, LRRTM1, FNDC4, SPHKAP, METTL24, TMEM204, CALD1,
VAT1L, EVA1B, NAP1L3, MRAS, PCDHB3, NID1, EFEMP2, MAP1B, KCNC1, TMSB15A, SLIT2, SLC26A10P, PCDHA6, PCDHA7, RBMXP4, SSC5D, PAM, FBLN1, TCF21, SHISAL1, ANTXR1, MMP2, RNF144A, COL24A1, LRRTM3,
WNT2, THY1, MKX, DCN, GNG8, GNL1, STON1, CCDC92, SNCA, NLGN1, LRRC66, NPR2, RET, PRRX1, RP11-798K23.5, KCNH8, PTGFR, HOXD12, SPON2, CNTNAP3P1, ANGPTL2, C1S, RP11-703I16.3, ADAMTS7, CLDN23,
PCDHB4, TM6SF2, KCND2, DDAH2, HAPLN1, EML1, HEPH, PCDHA3, ETV1, GPRASP2, TCEAL2, PNMA6A, LUM, CTSO, COL14A1, DOK5, RAB9B, ST8SIA2, SNAP91, BRINP1, MXRA8, AMOT, USP9YP21, PCDHGA12, CTSK,
PRKAR2B, CDO1, WT1, BACE1, FAM162B, HFM1, RBM24, SGIP1, CPXM1, CYBRD1, PCDHA8, PALLD, TBC1D3E, PCDHGB7, COL1A2, GNA14, AGTR1, RP11-673C5.1, PAMR1, ODAD2, DCAF12L2, SELENOP, APPL2, PCDHGB2, EMILIN1,
TMEM240, PTGDR, TMEM35A, TCEAL7, TBC1D16, RSPO1, NFATC4, LOC100421166, GPC6, PDGFRA, C1R, CLIP2, ANXA6, ZNF521, EFNB3, C19orf18, TRPC3, ITM2C, SGCG, SAP30L, IRS1, HSPB6, OLFML3, FBXO10, MICAL1,
CCDC178, NEFM, ZNF454, POMC, SERPING1, KCNK2, TUBB3, PCDHB7, CEMIP, ADAM33, RP11-178C3.8, MRC2, ANO10, GTF2IP4, FAM20A, GOLGA6L5P, CTHRC1, HSPB2, ZEB1, CTSF, PCDHGB4, RERE, PDGFRL, CRHR1, DBN1,
ZFHX4, SERPINF1, BMERB1, XG, CXCL12, ZNF804A, ZMAT4, CHRM4, FGF7, DPYSL3, FAP, CLIC4, C1QTNF5, TMEM132D, LOX, NDN, CD99, CD248, CAPN6, AKAP19, LL0XNC01-240C2.1, ZCCHC14, LRRN1, RP11-1180F24.1, TMEM200A,
TMEM215, SOX4, ACSS3, PCDHGA3, PLPP1, MDK, HAPLN4, FAM90A11, CTTNBP2, CD99L2, PBX1, PTN, ZMYND12, GAS1, RXFP1, PWWP3B, RECK, SNX9, ASTN1, SYNC, ABCA6, COL5A2, ZCCHC24, PRUNE2, FBLN5,
PKIG, ANPEP, MIMS2, MRPL9P1, TPST1, SLC40A1, UBE2D3P3, RHOJ, TMEM252, ISLR, FMOD, STMN2, PTGES3P1, RP13-565O16.2, PDZRN3, SPOCK1, TRIM9, HS3ST5, EDA2R, CH507-236L23.2, CH507-338C24.2, C8orf48, SCARF2, KIF3C, PCDHGA4

Transcription factor: MEIS3 (Meis homeobox 3)
